GO term: 3'-tRNA processing endoribonuclease activity
Species: Schizosaccharomyces pombe
Database: Gene Ontology annotations
Description: Catalysis of the endonucleolytic cleavage of RNA, removing extra 3' nucleotides from tRNA precursor, generating 3' termini of tRNAs. A 3'-hydroxy group is left at the tRNA terminus and a 5'-phosphoryl group is left at the trailer molecule.
Identifier: GO:0042781
Synonyms: 3' tRNA processing endoribonuclease activity; 3' tRNase activity; tRNA 3' endonuclease activity
Parent terms: is a tRNA-specific ribonuclease activity; is a RNA endonuclease activity producing 5'-phosphomonoesters, hydrolytic mechanism
Aspect: molecular function
Evidence codes: IBA biological aspect of ancestor; IDA direct assay; IEA electronic annotation; IMP mutant phenotype

Genes annotated directly (2):
- trz2 (3'-tRNA-processing endonuclease Trz2): enables, IDA (occurs in mitochondrion; part of tRNA 3'-end processing) PMID:21208191; IMP (has input PomBase:SPMITTRNAARG.01) PMID:23928301; IEA; IBA
- trz1 (3' tRNA-processing endonuclease tRNAse Z L2 Trz1): enables, IDA (occurs in mitochondrion; part of tRNA 3'-end processing) PMID:21208191; IMP PMID:23928301; IEA; IBA
